GO term: molybdopterin synthase complex
Species: Homo sapiens
Database: Gene Ontology annotations
Description: A heterotetrameric protein complex that catalyses sulfur transfer from the sulfur carrier subunit of molybdopterin synthase to precursor Z to synthesize molybdopterin as part of molybdopterin cofactor (Moco) biosynthesis. In E. coli the subunits are MoaE and MoaD; in human, MOCS2B and MOCS2A. Moco biosynthesis and its constituent molecules are evolutionarily conserved.
Identifier: GO:1990140
Synonyms: molybdopterin converting factor complex; MPT synthase complex
Parent terms: is a sulfurtransferase complex
Aspect: cellular component
Evidence codes: IDA direct assay; IEA electronic annotation; IPI physical interaction

Genes annotated directly (1):
- MOCS2 (molybdenum cofactor synthesis 2): part of, IPI with MOCS2 PMID:12732628; IPI PMID:16021469; IDA PMID:25709896; IEA
